# NEDD8 transferase activity

Organism: Homo sapiens
Source: Harmonizome dataset GO Molecular Function Annotations 2023
Set type: molecular function
Association: gene-molecular function associations from curated gene annotations
Measurement: association by literature curation

Catalysis of the transfer of NEDD8 from one protein to another via the reaction X-NEDD8 + Y --> Y-NEDD8 + X, where both X-NEDD8 and Y-NEDD8 are covalent linkages. (Gene Ontology, GO_0019788)

Genes (7):
- UBE2M (ubiquitin conjugating enzyme E2 M)
- UBE2F (ubiquitin conjugating enzyme E2 F (putative))
- RNF7 (ring finger protein 7)
- MDM2 (MDM2 proto-oncogene)
- AKTIP (AKT interacting protein)
- UBA3 (ubiquitin like modifier activating enzyme 3)
- RBX1 (ring-box 1)

Link: http://amigo.geneontology.org/amigo/term/GO:0019788
